# branched-chain amino acid transmembrane transporter activity

Organism: Escherichia coli K-12
Source: Gene Ontology annotations
Aspect: molecular function
Evidence codes: IBA biological aspect of ancestor; IDA direct assay; IEA electronic annotation; IMP mutant phenotype; NAS non-traceable author statement

Enables the transfer of branched-chain amino acids from one side of a membrane to the other. Branched-chain amino acids are amino acids with a branched carbon skeleton without rings.

Genes annotated directly (5):
- brnQ (branched chain amino acid transporter BrnQ): enables, IEA
- livF (branched chain amino acid/phenylalanine ABC transporter ATP binding subunit LivF): enables, IDA PMID:14702302; IEA
- livG (branched chain amino acid/phenylalanine ABC transporter ATP binding subunit LivG): enables, IDA PMID:14702302
- livH (branched chain amino acid/phenylalanine ABC transporter membrane subunit LivH): enables, IMP PMID:323236
- livM (branched chain amino acid/phenylalanine ABC transporter membrane subunit LivM): enables, IDA PMID:14702302; IEA; IBA

Complexes and other annotated entities (2):
- Branched chain amino acid ABC transporter complex: enables, NAS PMID:2195019
- Branched chain amino acid, leucine-specific ABC transporter complex: enables, NAS PMID:2195019

Further genes annotated to more specific terms (1):
leuE

Identifier: GO:0015658
Synonyms: branched-chain aliphatic amino acid transmembrane transporter activity; branched-chain aliphatic amino acid transporter activity
Parent terms: is a carboxylic acid transmembrane transporter activity
Child terms with annotated genes: L-valine transmembrane transporter activity (5); L-isoleucine transmembrane transporter activity (5); L-leucine transmembrane transporter activity (6)
